# 8505C

Organism: Homo sapiens
Source: Harmonizome dataset DepMap CRISPR Gene Dependency
Set type: cell line
Association: gene-cell line associations by sensitivity of cell line to gene knockdown
Measurement: relative cell proliferation

cell line derived from Thyroid Gland Carcinoma Tumour (Cell Model Passports, SIDM00996)

Genes (311):
CTTNBP2NL, MBOAT4, CEBPG, PPM1A, ZFP30, HOXB2, UBP1, PEA15, PAK4, VAMP8, C2CD5, ADGRE3, EDDM3A, PSME1, PSKH2, SLC22A9, GJA1, TMPRSS11E, SAMD4A, SLC22A17, FCAMR, DCAF4L1, RSU1, TMEM174, DUSP4,
RTN1, GP2, CWF19L1, TRIO, TMPRSS12, FIBP, YIF1B, DUSP5, SLC35G6, ZNF233, LPAR1, APLF, ITGA11, SLCO4C1, FOLH1, NREP, FABP1, ATG13, UNC13C, ZC4H2, USP31, NAV2, PLIN2, GBP6, CCL16,
DNAH3, OPRPN, AKAP13, NXNL1, KRT19, OR11H4, BLVRA, GZMH, ANO3, CD80, ZNF20, TPM4, CCL17, KRT33B, C1QTNF2, PRKACG, WWP2, TMEM127, HMGN3, ZKSCAN2, OR4X1, PGPEP1, DUSP6, EIF2AK4, MYOZ1,
SOCS5, TRPC7, GZMB, FSIP2, DUSP1, ZNF490, SLC7A8, TIAL1, KCNJ10, SLC5A11, PCK2, DCLRE1C, PROKR1, EPHA3, ECH1, SIAH3, GBP5, PPME1, OR5K3, CADPS2, CUEDC1, TRIM33, CD101, FSTL4, ADCY4,
ZBTB21, VWA3B, ZBED6, C2orf42, MAFF, NUMB, CCDC180, FSCN1, ATG9A, PKP4, SMIM14, TTC28, KRCC1, RIPK3, CYB5R4, CCKAR, BCL2L11, KIT, ASNS, OLFM4, SEPTIN9, FCRL6, C1QTNF4, PTPN1, HEMGN,
LTB, TRMT2B, PCP2, TLR1, NEXN, BIRC2, MAP4, PSME2, ZNF704, CNTN3, PDCL2, PNRC2, TMEM273, RHOC, CD5, MORC1, CTTNBP2, TET3, KRT76, ZNF100, ASIC1, PDE9A, CPQ, TP53I11, UBB,
FAM220A, CASR, TEAD1, EPHX4, AP5S1, MMADHC, HSPA1L, KCNJ3, WDR86, KASH5, CBLN3, OR7G3, FABP12, OR7G1, NHS, CORIN, MSN, KHDC1, CAMKV, ATXN1L, ANKS1A, MMP13, MUSTN1, RTKN, ZHX3,
SLC35G5, JAML, RFFL, HGD, FBP1, MIEF1, FAM117A, CDH12, TNFAIP3, PPM1B, CFAP107, CCNB1IP1, TASP1, TSC2, LCE1B, GNLY, KCNA10, ELAVL1, ARL15, CFAP70, IKZF4, CHST4, C1orf162, BTC, PNKD,
KHDC3L, KRT86, OLFM3, RB1CC1, PSENEN, SLC44A4, TSSK4, RND1, POU2AF3, TLK1, KRT10, STAP1, LRRTM3, C6orf163, VCAM1, CCDC89, CAMK1G, FRG2C, MX2, SACK1F, CRNN, PPTC7, PTPN5, KRTAP10-11, SLC36A3,
NCR3, RAPGEF5, CFAP144, ZNF285, DDX43, C11orf24, OR4S1, PCDH1, GRM8, PDK1, EPS8L3, SPRYD3, RFPL1, S100A11, OR4D9, CLSTN2, HTR1B, GBP4, BRPF1, LSMEM2, TLDC2, ZNF98, ARL5A, S100A8, LYPLA1,
CLIC6, ZNF24, ICA1, PTTG2, SMOX, B3GNT3, TMC1, TRIM22, CTSW, SLC22A16, SDK1, RPRM, ZNF514, FOXO3B, S100A12, OR11H6, LYRM1, CDK3, LMO1, KLHL31, MYH1, ZFHX2, NCSTN, GPR149, TMEM88,
MYO10, ZNF662, FBXO10, TCEA3, TAS1R1, TANC1, APOF, ZNF318, CSNK2A1, PLEK, C19orf44, SEMA4A, P2RY2, WDR19, TMEM161A, AQP1, SNCG, CDV3, HORMAD1, RASGEF1B, AQP7, FTMT, TRAF2, SPATS2, ARHGAP17,
DNAJC19, ST6GAL2, UBE4B, SHLD2, CDHR1, OTX1, EPB41L5, ZFX, NLRP13, RNASE13, PIP5K1B

Link: https://depmap.org/portal/cell_line/ACH-001307
